Organism: Nakaseomyces glabratus CBS 138
Source: Gene Ontology annotations
Aspect: molecular function
Evidence codes: IEA electronic annotation

Genes annotated directly (2):
- COF1 (cofilin): enables, IEA
- CAGL0G09735g: enables, IEA

GO term: actin monomer binding
Binding to monomeric actin, also known as G-actin.
Identifier: GO:0003785
Synonyms: G actin binding
Parent terms: is a actin binding
